mitochondrial complex II deficiency
Xenopus tropicalis, Alliance of Genome Resources disease annotations

A mitochondrial metabolism disease characterized by a highly variable phenotype. Some patients have multisystem involvement of the brain, heart, muscle, liver, and kidneys resulting in death in infancy, whereas others have only isolated cardiac or muscle involvement with onset in adulthood and normal cognition. It has material basis in homozygous or compound heterozygous mutation in the nuclear-encoded SDHA gene on chromosome 5p, the nuclear-encoded SDHAF1 gene on chromosome 19q, or the nuclear-encoded SDHD gene on chromosome 11q23.

Identifier: DOID:0060537
Synonyms: isolated mitochondrial respiratory chain complex II deficiency; isolated succinate-coenzyme Q reductase deficiency; isolated succinate-CoQ reductase deficiency; isolated succinate-ubiquinone reductase deficiency; succinate CoQ reductase deficiency
Parent terms: is a mitochondrial metabolism disease
Evidence codes: IEA electronic annotation

Associated genes (5):
- sdha (succinate dehydrogenase complex subunit A, flavoprotein (Fp)): implicated via orthology, IEA based on SDH1 (Sce), SDHA (Hsa), SdhA (Dme)
- sdhaf1 (succinate dehydrogenase complex assembly factor 1): implicated via orthology, IEA based on SDH6 (Sce), SDHAF1 (Hsa)
- sdhaf3 (succinate dehydrogenase complex assembly factor 3): implicated via orthology, IEA based on SDH7 (Sce)
- sdhb (succinate dehydrogenase complex subunit B, iron sulfur (Ip)): implicated via orthology, IEA based on SDHB (Hsa), SdhB (Dme)
- sdhd (succinate dehydrogenase complex subunit D, integral membrane protein): implicated via orthology, IEA based on SDH4 (Sce), SDHD (Hsa)
